GO term: labyrinthine layer development
Species: Rattus norvegicus
Database: Gene Ontology annotations
Description: The process in which the labyrinthine layer of the placenta progresses, from its formation to its mature state.
Identifier: GO:0060711
Parent terms: is a animal gross anatomical part developmental process; part of embryonic placenta development
Child terms with annotated genes: epithelial cell differentiation involved in embryonic placenta development (3); labyrinthine layer morphogenesis (27); syncytiotrophoblast cell differentiation involved in labyrinthine layer development (2); labyrinthine layer blood vessel development (26)
Aspect: biological process
Evidence codes: IBA biological aspect of ancestor; ISO sequence orthology

Genes annotated directly (1):
- Ggnbp2 (gametogenetin binding protein 2): acts upstream of or within, ISO | involved in, IBA

Genes annotated directly: acts upstream of or within, ISO (14):
- Birc6 (baculoviral IAP repeat-containing 6)
- Cdx2 (caudal type homeo box 2)
- Cdx4 (caudal type homeo box 4)
- Cited1 (Cbp/p300 interacting transactivator with ED-rich tail 1)
- Egln1 (egl-9 family hypoxia-inducible factor 1)
- Ervfrd-1 (endogenous retrovirus group FRD member 1, envelope)
- Gab1 (GRB2-associated binding protein 1)
- Map2k1 (mitogen activated protein kinase kinase 1)
- Mir127 (microRNA 127)
- Pcdh12 (protocadherin 12)
- Rtl1 (retrotransposon-like 1)
- Senp2 (SUMO specific peptidase 2)
- Syde1 (synapse defective Rho GTPase activating protein 1)
- Vash2 (vasohibin 2)

Further genes annotated to more specific terms (46):
Fbxw8, Ncoa1, Ncoa6, Plg, Ncoa3, Rbpj, Il10, Bmp7, Nfe2, Vash1, Spint1, Grb2, Itga4, Wnt2, Hey2, Asz1, Vcam1, Hs6st1, Ovol2, Hes1, Adm, Plcd1, St14, Junb, Mapk1,
Grhl2, Bmp5, Ccn1, Tmed2, Fgfr2, Zfp36l1, Dnajb6, Wnt7b, Hey1, Socs3, Gcm1, Akt1, Rspo3, Nsdhl, Erf, Gjb5, Spint2, Plcd3, Lef1, Llgl2, Fzd5
